Organism: Mus musculus
Source: miEAA, GO Annotations indirect mature

microRNAs (9):
mmu-miR-128-3p, mmu-miR-1a-3p, mmu-miR-206-3p, mmu-miR-216b-5p, mmu-miR-342-3p, mmu-miR-377-3p, mmu-miR-568, mmu-miR-694, mmu-miR-9-5p

microRNA set: skeletal muscle organ development (GO:0060538)
